Organism: Homo sapiens
Source: miEAA, miRTarBase mature

microRNAs (2):
hsa-miR-2681-5p, hsa-miR-4724-3p

microRNA set: ARHGAP9
